Phenotype: Bladder diverticulum
Species: Homo sapiens
Database: Human Phenotype Ontology gene annotations
Description: Diverticulum (sac or pouch) in the wall of the urinary bladder.
Identifier: HP:0000015
Synonyms: Bladder diverticula
Parent terms: is a Abnormal bladder morphology
Child terms with annotated genes: Multiple bladder diverticula (4)

Genes with this phenotype in their diseases (32):
- ALDH18A1 (aldehyde dehydrogenase 18 family member A1): Autosomal dominant cutis laxa (ORPHA:90348, occasional)
- ATP7A (ATPase copper transporting alpha): Menkes disease (ORPHA:565, occasional); Occipital horn syndrome (ORPHA:198, occasional); occipital horn syndrome (OMIM:304150, 4/4)
- BAZ1B (bromodomain adjacent to zinc finger domain 1B): Williams syndrome (ORPHA:904, occasional)
- BNC2 (basonuclin zinc finger protein 2): Posterior urethral valve (ORPHA:93110, occasional)
- BUD23 (BUD23 rRNA methyltransferase and ribosome maturation factor): Williams syndrome (ORPHA:904, occasional)
- CLIP2 (CAP-Gly domain containing linker protein 2): Williams syndrome (ORPHA:904, occasional)
- COL1A1 (collagen type I alpha 1 chain): Classical Ehlers-Danlos syndrome (ORPHA:287, occasional)
- COL1A2 (collagen type I alpha 2 chain): Ehlers-Danlos syndrome, arthrochalasia type, 2 (OMIM:617821, very rare)
- COL5A1 (collagen type V alpha 1 chain): Classical Ehlers-Danlos syndrome (ORPHA:287, occasional)
- COL5A2 (collagen type V alpha 2 chain): Classical Ehlers-Danlos syndrome (ORPHA:287, occasional)
- DNAJC30 (DnaJ heat shock protein family (Hsp40) member C30): Williams syndrome (ORPHA:904, occasional)
- EFEMP1 (EGF-like fibulin extracellular matrix protein 1): cutis laxa, autosomal recessive, type 1d (OMIM:620780, 3/4)
- EIF4H (eukaryotic translation initiation factor 4H): Williams syndrome (ORPHA:904, occasional)
- ELN (elastin): Autosomal dominant cutis laxa (ORPHA:90348, occasional); Williams syndrome (ORPHA:904, occasional); Williams-Beuren syndrome (OMIM:194050, frequent)
- FBLN5 (fibulin 5): Autosomal dominant cutis laxa (ORPHA:90348, occasional); cutis laxa, autosomal recessive, type 1A (OMIM:219100, 1/4)
- FKBP14 (FKBP prolyl isomerase 14): Kyphoscoliotic Ehlers-Danlos syndrome due to FKBP22 deficiency (ORPHA:300179, frequent); Ehlers-Danlos syndrome, kyphoscoliotic type, 2 (OMIM:614557, 2/2)
- FKBP6 (FKBP prolyl isomerase family member 6 (inactive)): Williams syndrome (ORPHA:904, occasional)
- GTF2I (general transcription factor IIi): Williams syndrome (ORPHA:904, occasional)
- GTF2IRD1 (GTF2I repeat domain containing 1): Williams syndrome (ORPHA:904, occasional)
- GTF2IRD2 (GTF2I repeat domain containing 2): Williams syndrome (ORPHA:904, occasional)
- LIMK1 (LIM domain kinase 1): Williams syndrome (ORPHA:904, occasional)
- METTL27 (methyltransferase like 27): Williams syndrome (ORPHA:904, occasional)
- MLXIPL (MLX interacting protein like): Williams-Beuren syndrome (OMIM:194050, frequent)
- NCF1 (neutrophil cytosolic factor 1): Williams syndrome (ORPHA:904, occasional)
- PLOD1 (procollagen-lysine,2-oxoglutarate 5-dioxygenase 1): Ehlers-Danlos syndrome, kyphoscoliotic type 1 (OMIM:225400)
- RFC2 (replication factor C subunit 2): Williams syndrome (ORPHA:904, occasional)
- SALL4 (spalt like transcription factor 4): Acro-renal-ocular syndrome (ORPHA:959, frequent)
- STX1A (syntaxin 1A): Williams syndrome (ORPHA:904, occasional)
- TBL2 (transducin beta like 2): Williams syndrome (ORPHA:904, occasional)
- TMEM270 (transmembrane protein 270): Williams syndrome (ORPHA:904, occasional)
- TP63 (tumor protein p63): ectrodactyly, ectodermal dysplasia, and cleft lip-palate syndrome 3 (OMIM:604292)
- VPS37D (VPS37D subunit of ESCRT-I): Williams syndrome (ORPHA:904, occasional)

Further genes annotated to more specific terms (3):
- EFEMP2 (EGF-like fibulin extracellular matrix protein 2)
- LTBP1 (latent transforming growth factor beta binding protein 1)
- LTBP4 (latent transforming growth factor beta binding protein 4)
